GO term: GABA biosynthetic process
Species: Danio rerio
Database: Gene Ontology annotations
Description: The chemical reactions and pathways resulting in the formation of gamma-aminobutyric acid (GABA, 4-aminobutyrate), an amino acid which acts as a neurotransmitter in some organisms.
Identifier: GO:0009449
Synonyms: 4-aminobutanoate biosynthesis; 4-aminobutanoate biosynthetic process; 4-aminobutyrate biosynthesis; 4-aminobutyrate biosynthetic process; GABA biosynthesis; gamma-aminobutyric acid anabolism
Parent terms: is a amino acid biosynthetic process; is a non-proteinogenic amino acid biosynthetic process
Aspect: biological process
Evidence codes: IBA biological aspect of ancestor; IEP expression pattern; IMP mutant phenotype

Genes annotated directly (4):
- gad2 (glutamate decarboxylase 2): acts upstream of or within, IEP PMID:9634146 | involved in, IBA
- gad1a (glutamate decarboxylase 1a): involved in, IBA
- pnpo (pyridoxamine 5'-phosphate oxidase): involved in, IMP PMID:31759955
- gad3 (glutamate decarboxylase 3): involved in, IBA
